Organism: Rattus norvegicus
Source: Rat Genome Database disease ontology annotations
Evidence codes: ISO sequence orthology

Genes annotated directly (1):
- Cnot2 (CCR4-NOT transcription complex, subunit 2): ISO from OMIM; ISO from ClinVar PMID:25741868

Disease: Intellectual Developmental Disorder with Nasal Speech, Dysmorphic Facies, and Variable Skeletal Anomalies
A disease characterized by mildly impaired global development, speech delay with nasal speech, and dysmorphic facial features, including high forehead, midface hypoplasia, micrognathia or high-arched palate, hypo/hypertelorism, upslanting palpebral fissures, and thin upper lip.
Identifier: DOID:9003704
Synonyms: IDNADFS
Parent terms: is a intellectual disability; is a Facies; is a Musculoskeletal Abnormalities
